Hyaline Membrane Disease
Homo sapiens, Enrichr library DisGeNET

Set type: genes associated with a disease
Resource: https://www.disgenet.org

Genes (11):
- ABCA3 (ATP binding cassette subfamily A member 3)
- CXCL8 (C-X-C motif chemokine ligand 8)
- EPAS1 (endothelial PAS domain protein 1)
- ICAM1 (intercellular adhesion molecule 1)
- NDST1 (N-deacetylase and N-sulfotransferase 1)
- NFKB1 (nuclear factor kappa B subunit 1)
- SFTPA1 (surfactant protein A1)
- SFTPB (surfactant protein B)
- SFTPC (surfactant protein C)
- SFTPD (surfactant protein D)
- VEGFA (vascular endothelial growth factor A)
